Organism: Candida albicans SC5314
Source: Gene Ontology annotations
Aspect: molecular function
Evidence codes: IBA biological aspect of ancestor; IDA direct assay; IEA electronic annotation; IGI genetic interaction; IMP mutant phenotype; ISA sequence alignment; ISS sequence or structural similarity

Genes annotated directly (33):
- HSL1: enables, IMP PMID:36879823; ISS PMID:15659158
- HGC1 (cyclin): enables, IMP PMID:36879823
- CST20: enables, IGI with SGD:S000000999 PMID:8917571; IGI with SGD:S000000999 PMID:8917572; IEA
- CDC28: enables, IMP PMID:36879823; IEA
- BUB1: enables, IBA
- RIO2: enables, IBA
- MOB2 (Mob2p): enables, IMP PMID:36879823
- CAALFM_C208380CA: enables, IMP PMID:36879823
- CBK1: enables, IMP PMID:36879823
- HOG1: enables, IDA PMID:15229284
- ENV7: enables, IMP PMID:27504497; IEA
- CAALFM_C210700CA (uncharacterized protein): enables, IMP PMID:36879823
- HRR25: enables, IMP PMID:36879823; IEA
- NPR1: enables, ISS PMID:40603506; IEA
- CEK1: enables, IEA; ISS PMID:1409649
- CRK1: enables, IDA PMID:11073971
- DBF4: enables, IMP PMID:36879823
- YAK1: enables, IEA; ISA PMID:18321992
- CCN1 (Ccn1p): enables, IMP PMID:36879823
- CDC5: enables, ISS PMID:12802083
- GIN4: enables, IMP PMID:36879823; IEA
- FRK1: enables, IMP PMID:36879823; IEA
- TPK2: contributes to, IMP PMID:36879823
- CDC6 (AAA family ATPase): enables, IMP PMID:36879823
- TPK1: contributes to, IMP PMID:36879823
- STE11: enables, IEA; IBA
- CLN3 (cyclin): enables, IMP PMID:36879823
- CAALFM_C302260CA: enables, IMP PMID:36879823; IEA
- CLG1 (Clg1p): enables, IMP PMID:36879823
- CAK1: enables, IMP PMID:36879823
- PKC1: enables, IMP PMID:36879823
- CDC7: enables, IMP PMID:36879823
- VPS34 (phosphatidylinositol 3-kinase): enables, IDA PMID:15632428

Genes annotated directly: enables, IEA (49):
- AKL1
- ATG1
- BCK1
- BUD32
- CAALFM_C103470CA
- CAALFM_C104780CA (uncharacterized protein)
- CAALFM_C105370CA
- CAALFM_C106360WA
- CAALFM_C107640CA (uncharacterized protein)
- CAALFM_C203760CA
- CAALFM_C207530CA
- CAALFM_C300790WA
- CAALFM_C503150WA
- CAALFM_C602160WA (uncharacterized protein)
- CAALFM_C602190CA
- CAALFM_C702220CA (uncharacterized protein)
- CAALFM_CR06040WA
- CAALFM_CR07700WA (uncharacterized protein)
- CDC15
- CMK1
- CMK2
- CWR1
- FUN31
- HRK1
- IRE1
- KIN2
- KIN28
- KIN3
- KNS1
- KSP1
- MKK2
- MPS1
- PAN3 (Pan3p)
- POM1
- PRK1
- PRR2 (Prr2p)
- RAD53
- RIM11
- RIM111
- RTK1
- SCH9
- SHA3
- SSK2
- SWE1
- TOR1
- VPS15
- YCK2
- YCK22
- YPK1

Further genes annotated to more specific terms (34):
- SAK1
- CKA2
- DUN1
- GCN2
- CLA4
- MKC1
- PHO85
- SNF1
- RCK2
- MEC1
- SSN3
- YPD1 (Ypd1p)
- SKY1
- SKY2
- CAALFM_C110280CA (uncharacterized protein)
- FPK1
- CSK1
- CKA1
- PTK2
- IME2
- NIK1 (Nik1p)
- IPL1
- PKH2
- DBF2
- SLN1 (Sln1p)
- TEL1
- CEK2 (Cek2p)
- PBS2
- RIM15
- CAALFM_C110950CA
- CHK1 (Chk1p)
- HST7
- PKH3
- PDK2

GO term: protein kinase activity
Catalysis of the phosphorylation of an amino acid residue in a protein, usually according to the reaction: a protein + ATP = a phosphoprotein + ADP.
Identifier: GO:0004672
Parent terms: is a kinase activity; is a phosphotransferase activity, alcohol group as acceptor; is a catalytic activity, acting on a protein
Child terms with annotated genes: protein histidine kinase activity (3); protein serine/threonine kinase activity (88); protein serine/threonine/tyrosine kinase activity (6); protein tyrosine kinase activity (4); histidine phosphotransfer kinase activity (2); histone kinase activity (1); cyclin-dependent protein kinase activity (6); protein serine kinase activity (2)
